# TG(14:1(9Z)/18:3(9Z,12Z,15Z)/20:4(8Z,11Z,14Z,17Z))

Organism: Homo sapiens
Source: Harmonizome dataset HMDB Metabolites of Enzymes
Set type: metabolite
Association: protein-metabolite associations by manual literature curation
Measurement: association by literature curation

Genes (34):
PNLIP, CPT1B, MTTP, LIPF, P4HB, PNPLA4, CES1, APOA1, LPL, LIPE, PNPLA3, APOC3, PNLIPRP1, MOGAT3, LIPC, CD36, CPT2, CPT1A, LIPA, APOE, PLB1, APOA4, APOA5, CEL, LIPG,
SLC27A1, DGAT1, MOGAT1, DGAT2, PNLIPRP2, CETP, MOGAT2, MGLL, APOB

Link: http://www.hmdb.ca/metabolites/HMDB48271
